Choriocarcinoma
Homo sapiens, Enrichr library Rare Diseases GeneRIF Gene Lists

Set type: genes associated with a disease
Resource: https://www.ncbi.nlm.nih.gov/gene/about-generif

Genes (103):
MIR21 SLC2A1 TEAD3 IL1B MIR373 HPSE PLIN2 FURIN TCL1A ADIPOQ ENG MIR34A LGALS1 TFAP2A AKT1 LNPEP RXRA CD274 SLC2A3 NR5A1 STAT3 SLC1A5 CYP19A1 CGB3 CTLA4
LIF EGFR ASCL2 PAEP CDKN1C PEG10 CREB1 SPP1 GCM1 IL17A FLT1 ETS2 STARD7 MIR371A BDNF PPARG HSD3B2 SLC5A5 MGAT4A PTEN SLC22A5 IL18 MMP9 ITGB1 ERVW-1
STOX1 DLX3 HLA-G NODAL CCN3 MALAT1 GJA1 TGFB1 MIR372 HSD11B2 VEGFA HLA-E TIMP2 SOX2 JAK2 GRN DKK1 LEP PGF TGFB3 TCF7L2 HIF1A PDCD1 GNRH2 MIR367
IFNG CXCL12 TPH1 CGA ITGA5 POU5F1 CUL7 CAV1 TWIST1 HTR2A PRKACA PTTG1 PDPN TTR EGF HFE TP63 ABCG2 DIO2 HOPX NANOG FBXW8 SALL4 SLC11A2 NTRK2
TP53 MMP2 IGF1
